Organism: Homo sapiens
Source: DSigDB
Evidence: ChEMBL activity

Targets (2):
- EHMT2 (euchromatic histone lysine methyltransferase 2): Potency 7079.5 nM
- DRD1 (dopamine receptor D1): Potency 22.4 nM

Compound: Cl-Apb
